# dense fibrillar component (GO:0001651)

Organism: Mus musculus
Source: miEAA, GO Annotations indirect mature

microRNAs (51):
mmu-miR-1187 mmu-miR-1195 mmu-miR-1198-5p mmu-miR-129-1-3p mmu-miR-129-2-3p mmu-miR-129-5p mmu-miR-15a-5p mmu-miR-15b-5p mmu-miR-16-5p mmu-miR-1907 mmu-miR-195a-5p mmu-miR-24-3p mmu-miR-291a-3p mmu-miR-294-3p mmu-miR-295-3p mmu-miR-297a-5p mmu-miR-297b-5p mmu-miR-297c-5p mmu-miR-298-5p mmu-miR-302a-3p mmu-miR-302b-3p mmu-miR-302d-3p mmu-miR-3058-5p mmu-miR-3060-3p mmu-miR-3073a-5p
mmu-miR-3082-5p mmu-miR-3087-3p mmu-miR-3089-5p mmu-miR-3102-3p mmu-miR-322-5p mmu-miR-343 mmu-miR-3470b mmu-miR-377-3p mmu-miR-466a-5p mmu-miR-466d-5p mmu-miR-466e-5p mmu-miR-466i-5p mmu-miR-466k mmu-miR-466l-5p mmu-miR-466p-5p mmu-miR-497a-5p mmu-miR-503-5p mmu-miR-511-3p mmu-miR-5120 mmu-miR-665-3p mmu-miR-668-3p mmu-miR-675-3p mmu-miR-706 mmu-miR-709 mmu-miR-759
mmu-miR-804
